# nucleus (part 2 of 2)

Organism: Homo sapiens
Source: Harmonizome dataset GO Cellular Component Annotations 2015
Set type: cellular component

A membrane-bounded organelle of eukaryotic cells in which chromosomes are housed and replicated. In most cells, the nucleus contains all of the cell's chromosomes except the organellar chromosomes, and is the site of RNA synthesis and processing. In some species, or in specialized cell types, RNA metabolism or DNA replication may be absent. (Gene Ontology, GO_0005634)

Genes, continued:
RNF38, SOX11, GLI3, MDM4, CCDC59, KLF1, AREL1, TRIB2, TRIM24, CSDC2, IP6K2, ZBTB14, FOXD4L1, ZNF257, RGS2, APBB1, SLIRP, CECR2, HRNR, CNOT2, HORMAD2, NFYB, MOB2, PRAME, MYRF,
ZKSCAN2, ATF3, PSMA1, TNP1, CFI, ZNF331, IRX2, ZMYND8, SMAD6, GEM, KMT5A, JAZF1, MSX2, RAG2, UIMC1, LGALS1, SAGE1, ZNF726, CMPK1, UBE2I, SPG21, PAPOLB, TESMIN, RPS18, PPP2R5C,
HDAC3, OVOL3, RPS3A, KNL1, CUL5, ZNF420, CRYGC, MACROH2A2, SCML2, AKT2, GATA1, PAGR1, CUX1, NUAK1, ID3, IKBKG, TFPT, TYK2, KHDRBS1, SMG6, POLR1A, TRIB3, UPF3B, ZNF534, ZNF844,
FAM76B, PTPRE, CNOT7, NOL7, CUX2, TNKS2, AZIN1, MAZ, IRF3, FOXO3, SHOC2, MDC1, UBQLN2, HMGN4, NOSTRIN, KRT10, HSP90AA1, AKIRIN2, RNASEH2C, KPNA6, RBM3, EDC4, ZNF442, ZBTB3, NPEPPS,
GDAP1, SSX7, MAD2L1BP, HDGFL3, TUBB2B, FTH1, ZNF778, LSM5, POU2F1, CEP43, RABL6, TP53RK, MIR9-1HG, GSTM3, ZNF8, FOXQ1, ZNF593, YPEL1, NAE1, G3BP1, CNP, PHAX, NFKBID, NEUROD2, PEG10,
ZNF451, PTH1R, SP140L, MEIG1, FHIT, COXFA4L3, PDE4DIP, CAPN2, MICAL3, ZNF709, USP4, FBXO22, PSMB3, SAV1, SLU7, RTCB, POLR2G, ACTR6, DRGX, FOXA2, EEF1G, PGBD1, MSL3, RELA, OGT,
NFIA, RPS6KA4, NUDT1, FBXO11, SPDL1, DHRS2, TKT, TRIP11, PDE4B, SCAND3, LPIN2, ETS2, PTGES2, ZNF300, ZNF683, NUPR1, PAX3, SUV39H1, ATF6, ZNF10, OMP, DUSP12, LMX1B, CPE, PKN1,
CHD4, NRM, SWI5, TFAM, CCS, UFL1, DST, CMTM8, NRIP1, FYB1, APC, SHARPIN, OGA, CD38, DHX15, SRSF10, PTPN18, ACADS, NUFIP2, ERG, HMGXB3, IRF1, STYX, ESRP2, SRC,
DUT, ZNF430, MAK, LIN28A, UBOX5, ZNF569, ZNF599, SMARCB1, CEMIP, POLR2E, SERTAD4, SIAH1, ZNF660, CREB5, TACC1, RPAP2, EHF, GATA6, ZNF407, FANCI, PTK2B, ASCL3, KLF9, TSHZ2, CAPG,
MYLK2, TET3, IDE, NCDN, EBF4, UBE2O, RNASEH1, LOC102724334, ZNF541, FERD3L, TSPY2, ERCC6L2, HDLBP, RANBP6, PPP4R3A, RFC3, SUZ12, ZKSCAN5, PML, STK17B, NCOA7, EMX2, ZNF416, AEN, ZNF532,
ZBTB1, PITX3, SLC30A5, KDM4A, ZNF628, METTL22, ZNF721, PPM1M, PRKD1, TP53TG5, EYA1, APCS, TWIST2, BIRC2, ZNF596, MDH2, GPC4, RBM23, YTHDC2, RCOR1, ZC3H7B, BIRC5, NPAS4, ZNF536, UXT,
EHMT2, NACAD, OLIG2, MAP3K7, PHB2, HARBI1, H2AC12, PRICKLE4, FRG2B, RPP40, SUDS3, PES1, ZNF688, PTBP3, CHAT, NSA2, USP17L4, SKOR2, REXO4, ZNF391, TUBB4A, SSB, DPEP1, IP6K1, H2BC12,
PSMC4, PBX4, PTTG1IP, DCP1B, ASPM, RUFY1, SRFBP1, TATDN1, NR1H3, COPRS, ANXA4, ACTL7A, NSUN5, FIGLA, PRX, ZNF771, TPI1, ZNF514, NACA, DPP9, PNLDC1, ADH5, MAD1L1, ZNF93, PSMA8,
PLXNA1, UPF1, ZNF521, ZNF69, SHOX, XRRA1, COPS3, NOVA1, GET1, C1D, RPS4Y1, CSTF3, RAPGEF5, ZNF841, TCEAL4, KAT6A, KIF22, COPS4, SOCS7, SH3GLB2, KNTC1, S100A5, KRT16, LIG3, HACE1,
RALGDS, ERCC4, PAX9, FLT4, DUSP10, GZF1, ZNF225, MYT1L, CACNA1A, TCEA3, NAPRT, STK39, SPATS2L, FOXF1, ZBED6, KDM3A, BHLHE22, JUN, ZNF346, LIN28B, NEXMIF, MTOR, EMP2, ABRAXAS1, DTD1,
RAI1, CIC, CIB1, CENPE, APAF1, PAX6, NEUROG1, EAPP, NUMA1, RFX1, DNTTIP2, MRTFA, DDIT3, ADAD1, ZIC5, SPAG5, ZBTB37, DNAJB5, BLOC1S2, MOSPD1, LHX4, EXOSC3, TKTL1, GPRASP3, L3MBTL1,
ZNF48, TRAF4, HNRNPCL1, SPMIP6, ZNF718, CREB1, USP18, CDX4, FOXJ2, TRIP4, AKAP4, ZNF443, STRBP, SUPT7L, TERF2, SIVA1, MAP2K4, SNX6, PCP4, PAXX, EGR1, DTYMK, TIPIN, MYOD1, TBATA,
USP17L13, ZSCAN32, PARK7, PELP1, ZNF266, ZNF696, AKR1C3, NKX2-8, LUZP1, BNC1, NFKBIA, RARG, HMGCS1, SRSF8, AHCTF1, EYA2, ZNF165, RNPC3, MAPK8IP1, DNAJA1, DNAJB6, FBP2, NCK1, POU2F2, EWSR1,
UHMK1, RFXAP, TBP, DNASE1, DAZ2, HTATIP2, SESN2, SOX17, SAMD11, DPPA4, ZNF77, MCM10, KAT8, KRT13, CDK5RAP3, VDAC3, ZNF691, CFAP36, ZBTB24, CENPI, C19orf33, IRX1, NOS1AP, FEV, PPIA,
DCUN1D4, ORC5, LEF1, RUVBL1, CREBRF, RNF7, HOXB2, ZNF286B, PHF6, HIC2, PRPF8, AJUBA, ABHD5, ZNF154, H1-8, CHD5, GCH1, ZNF765, CCND3, WDR48, TESC, TRMT6, CTBP2, KLHDC10, GTF3C1,
FOXJ3, PIAS1, OFD1, ZNF30, ITGB3BP, UBXN2B, CAND1, HECW2, JPT2, LBX2, PHF2, SERTAD2, NR4A1, SPIB, CELF3, ZNF189, ABHD14B, GPN1, ALB, PRMT8, TSC22D3, FAM111A, USP34, WRNIP1, NANOS2,
ZNF654, UTY, UBQLN4, ZNF441, PTOV1, NCAPG, DNPEP, NAP1L2, ERBB2, HDAC5, HPF1, JADE1, XRCC6, MED13, CYC1, ZNF35, ISX, SETBP1, SGMS1, ZNF750, UBXN1, GNL1, TPX2, ZNF362, FIZ1,
ZFP14, ZNF655, CDKL2, CASP3, TDRD3, AFAP1L1, RBMY1E, TSFM, ZNF277, DUSP11, POLE3, THOC6, ZNF337, VDR, CCDC62, SRY, TUBB, ZFP82, MUSTN1, TJP3, RPL18, ACHE, FOXI1, SP3, NACA2,
ELP5, COX4I1, HP1BP3, ZSCAN22, ZNF12, SET, DLST, GTF2IRD1, ALKBH5, PPP2R5D, FOXF2, SURF2, RBMS2, LUZP4, RERG, UBA1, TOR1AIP1, SLC2A4RG, PTPMT1, TBX3, PIK3R1, SOX2, CS, ZNF33B, NUTM1,
KLF13, CHD1, ERI1, BRCA1, LMCD1, ZNF76, ZNF823, CARMIL1, POGK, MAGEA10, CIRSR, FHL2, PSME4, NDUFS3, APEX2, ELAC1, RGS12, RACGAP1, FILIP1L, CSNK1G1, HJURP, RAD51B, RELB, ARMC12, UQCC2,
CDC6, ZNF57, LHX6, PDC, STK4, SYCP3, ZNF292, CLP1, ZNF891, ISG20, ZFP91, NR1D1, MAU2, XPC, DGCR6L, RUNX3, CREB3L1, SRSF1, GRHL2, YBEY, POLR2J, RBM8A, CC2D1A, FUS, VENTX,
APPL2, ENO1, PARP3, DENND4A, GAR1, PABPC4, MT1G, DLGAP5, CABLES1, ZNF157, MAGOH, CDKN1B, NHEJ1, SOX18, NAA38, PHF1, POLD2, ZNF705D, DMAP1, ANKRD11, DNMT3B, BRDT, TAX1BP3, ZNF528, PRICKLE1,
RAD21L1, RAD51AP1, ZNF649, XPO7, AICDA, VAX2, SPOPL, FLNA, YY1, TSHZ1, ZNF845, SLC11A2, SRRM4, ZNF445, ATMIN, IRAK2, ATE1, GGNBP2, UBA3, YLPM1, POU3F4, TRAF7, RARA, UCKL1, LATS2,
CAMTA1, TUBA1C, ZNF230, BABAM2, BHLHA9, RANBP1, MEIS2, PNO1, KLHL41, TNIK, TFAP2E, ZNF780B, PIR, PTPN22, PSMG1, PLK1, NR2E3, SIX3, MORC1, URB2, RGS20, SETSIP, ZFPM2, ZBTB20, NKX6-3,
ZC3HAV1, SETD6, BACH1, ESCO2, TCP10L, DHX29, MAPK6, DGKH, ZNF468, RSPH1, IFI16, CRIPT, NARF, AGAP3, TBX4, KPTN, ACD, OTUD7A, EIF5A, ZKSCAN8, RFWD3, TOB1, DNMT3A, H2BC5, SERGEF,
IKBKB, SIN3A, HCFC1, DFFA, DDX3Y, HEYL, CREB3L4, PLEKHF1, KANK1, UCHL5, CBX1, KIF18A, KAT2B, KRT8, DNAJB2, TRPS1, NHLRC1, PSMD14, RBM10, ARG1, VHL, GFI1, ZNF576, TENM1, STK11,
HOXD9, MPLKIP, H2AC21, DMRTA1, RECQL, KARS1, APEX1, TSSK6, HMX3, RBBP8, RBBP9, TUBA1A, MYSM1, ZFP42, HOXB3, SUFU, ATF1, ZNF180, TOP2B, SKAP1, HOXC9, GAPDHS, ZNF816, IRF4, HNRNPAB,
S100A12, DCLRE1C, ZNF527, ZNF341, PEX14, CTSG, PCGF2, UPF3A, MAP2K5, CCNT2, ANKRD17, JARID2, BRIX1, ZNF549, ROPN1, ZNF70, BRAT1, SESN1, PIP, SMARCD3, SCYL1, EDRF1, NEUROG2, MACC1, FRG2C,
CENPN, CTC1, E2F8, NFKBIB, ZNF714, ZNF600, PARP1, SUPT3H, PDZD2, PURG, RCC1, MAPK7, NPM1, FOXL2, PRCC, PPP1CA, FLT3, ZNF322, NMRAL1, AMER1, PAXBP1, XRN2, FAM53A, SLC7A6OS, VCX3A,
PKP3, E2F1, NFKBIL1, NPLOC4, ZNF878, USP49, NLRC5, H2AB1, HES4, CSTA, CDKL1, SUMO4, PCGF1, ZBTB46, FAT2, DIAPH3, GTF2I, PAX2, ST18, LRIF1, BKGD, DSP, ZNF676, RHNO1, DTL,
HYLS1, DDX42, ZNF18, G6PD, ZNF560, CLK2, TSPYL1, CCNA2, ZFP92, MYEF2, TLX2, CUTC, MANF, SGK2, TNNI2, XRCC1, APLF, HSPB8, COPS5, GCM2, USP16, TNIP2, SLBP, NMNAT1, PKP1,
GLUL, TAGLN3, ZSCAN9, POLR2K, MEFV, BTBD7, ZNF114, ZNF516, CLIC3, SIRT1, SREBF1, CELF6, KLF15, NUAK2, KHDRBS2, MBD2, RPS3, LUC7L3, UHRF1, SEL1L3, SERPINA3, RPL23A, ZNF19, ZNF454, ZNF491,
FXR2, AK9, CST11, IFT74, CHFR, TCFL5, LRWD1, APOBEC3B, DCAF1, TRIM27, ZFP64, CALB2, NGRN, DCP1A, CCAR2, DRAP1, RAX, ITGA2, ISCU, HIRA, APBB3, RPS2, MOB1B, BRD2, CDK2AP1,
PHC1, CDK4, ASCC3, IKZF3, NUDT12, PIAS4, SRSF11, PSMC1, DYRK1A, MYBBP1A, ZNF530, ZFPM1, ZNF585A, FIGN, HMOX1, ZNF462, RGS13, MAFA, ARID4A, HEY2, BCL3, INTS3, ZNF184, SMYD2, PADI4,
H2BC9, CLOCK, SPIN2A, KLF2, NOTCH1, PAWR, NHLH2, SH3BGRL, ID2, GRHL3, PPP1R13B, TCEAL1, CBY1, EIF4A1, REC8, H2BC11, SOD3, ZNF324, IRX4, RGS22, SPZ1, BLTP1, UBE2L3, MBD6, SS18L1,
FOXD1, RNGTT, RAD51C, DYRK2, ANAPC7, TECR, PREP, UBTFL1, SS18, AKAP7, HSH2D, MRPL19, CENPB, MTA3, NSRP1, WDR77, OPTN, ARL2, NHLH1, FANCC, PLAGL1, H2BC26, RPP30, SALL1, EDF1,
PSMB1, MYH10, PRKD2, RAD1, DUSP1, MECOM, RORA, NOSIP, DIDO1, EMC8, DNAJC2, ZNF554, HOXB8, HSPB6, NKX1-2, NR2F2, RNASEH2A, HTRA2, ELAC2, ZFP62, E2F5, PRUNE1, TCF25, DNAJB11, ADI1,
LPP, DUSP21, SP5, SERF2, NOP16, DECR1, BUD31, SETDB2, ZNF229, EGLN2, ZKSCAN4, NFYC, RAD54L, HAP1, HMGN2, COMMD10, PDGFRA, CDK11B, SPAST, ATXN1, SCRT1, PTPN11, ABCB8, SUGT1, HMGA1,
ZGLP1, NSUN2, MAPK15, SRSF5, SKIDA1, PPP2R5A, KLK3, TJP1, RFX4, CEBPA, CDYL2, LYL1, MINDY1, ZNF251, EN2, VRK1, CBLC, PINK1, ABCG2, PAK5, ARX, RPLP0, MAPKAP1, SNAI3, ARHGAP39,
BACH2, TMEM53, NAA20, PDIA3, PLCB1, CEBPZ, EPB41L5, UBE3A, ZNF836, MIS18A, FAM209B, AHR, CIRBP, ZNF324B, ZNF461, PPP1R16B, TFAP2B, HMBOX1, BANF1, EN1, ZNF2, CDK20, MT1F, DARS2, TSNAX,
PPP1CB, STAG2, ZNF471, XRCC3, RFX8, DDX17, KLF17, FGFR3, TRMT61A, PRKACA, RBM19, TES, AHCY, ZNF605, UBASH3A, RPS15, SNURF, TMEM8B, KDM4E, ZRANB2, RRP1, FGF4, FOXC2, NDN, EIF2S1,
PGAM2, ZNF287, FKBP3, MIER2, SRA1, ZNF224, UBE3B, PIK3C2B, KHK, HDAC11, TFAP2A, IER3, GLRX, OAZ2, NAP1L3, DDX21, MECR, HERC2, ANXA7, PATL2, RPL13, MAGI2, CNOT3, ZNF200, RNF10,
NSL1, TOX, PDGFRB, BPTF, IL16, RCHY1, SMARCA4, MLXIPL, DDX39B, DBX2, KIF14, FAT1, SENP5, TBXT, PCLAF, ZNF512B, PTGS2, HRAS, AIFM3, SP1, SETMAR, SCRN1, USF1, STK17A, CIDEC,
REV3L, BTF3, MAP2K1, ZNF624, UBA7, INSM2, CFL1, IFRD1, SRGAP2, CHID1, DMRTB1, COMMD5, ZNF320, MAP3K20, ZNF710, RDH10, DLX4, TRRAP, TNIP1, SMC6, UBIAD1, FOSB, TSBP1, ALDH7A1, NFE2L1,
HSF1, ZNF618, NSD2, HNRNPUL1, PERM1, PRKN, MSC, MT1M, ZBTB16, HNF4A, RAF1, ZNF727, MCM5, FOXB2, ZNF772, ZNF233, FAF1, JPT1, PHF3, NOM1, VSX2, TREX2, MYNN, ARID5A, TNFAIP3,
LAMA5, NBN, CCNL2, H2BC21, BATF3, NOL8, ZNF197, SMC1A, AP5Z1, CAPRIN2, RNPS1, GCM1, LSM11, H1-4, DZIP1, IGF2BP1, EEFSEC, ZSCAN26, TC2N, ZNF587, TIMELESS, RNF40, TRA2A, RRAGB, FSTL3,
CTDSP1, MARCKS, PIM1, STRAP, ZNF485, EID3, ZNF497, FBXO38, DNAAF4, CDCA7, ZIC4, NUMB, ACAT2, ZHX2, FOLR1, KIN, TGFB3, ARL6IP4, RRP1B, CLN3, ZNF681, DNAJC27, TLK1, THNSL1, NABP2,
RPS27, RSBN1L, PDCD4, ASH2L, KLLN, HOXA11, PLK3, DLX2, TRIM33, RMI1, DAZ4, BRD4, SLF1, ZNF276, PHC3, QKI, ZNF467, CCNK, MITF, TIGD6, NAP1L1, ZNF460, POLR2C, ANKRD6, KATNIP,
NR1H2, POU5F2, MUM1, POLA1, H2AC6, ZNF396, AKAP13, ZNF850, SNRNP25, ZNF207, ZC3H12D, ZNF17, CHAMP1, GSX1, DBR1, FLI1, MID1IP1, DNASE1L1, RGS7, CSTF2, HLX, OSGEP, ETS1, FOXE3, TEAD2,
DACH1, ASS1, SMNDC1, DCTN4, FOXO1, TNRC18, RFX6, ZBTB8B, MVP, SMAD5, PURA, MESP2, ZSCAN30, EXO5, CMAS, POLD3, SUPT5H, CIAO2B, ZIM2, LPIN1, NFIB, GRM1, VDAC2, SEMG1, ANHX,
HOXA1, PAN2, TLE3, HYPK, EIF2AK2, PRKCB, ZNF134, SPDYA, ZNF584, PVALB, ETV3L, TTLL5, HOXB6, PHF14, TFAP2D, LDB2, ZNF625, NRG1, PYDC2, ZNF812P, ODF1, PARP2, SLC35A2, BTK, RCBTB1,
OSTM1, GAPDH, ZNF626, PKIA, USP17L10, ZNF101, TCEANC, BCL2L1, MORC2, OLIG1, HNRNPC, NEK9, ZNF705A, DDI2, ERCC3, CRYGB, SLC25A1, TOP2A, POLR3C, KDM5A, ANP32B, RNF114, MAMLD1, TIGD5, ZNF566,
HOXB1, ZNF786, LRRC41, DVL2, ZNF629, RAE1, ZNF627, ELAVL1, RIOX1, TP53INP2, THOC7, TIGD4, DFFB, ZIC2, AMFR, SART3, EGR4, USP26, TTC3, RBM7, RBM38, ZNF697, MAPK3, DDX28, H2AZ2,
INPP5K, NOBOX, FBXO43, ZNF112, MLF1, BHLHE41, BTAF1, POLR2A, TBL3, CREM, NELFE, FBXL3, ZNF572, MECP2, LBH, RBM22, MND1, MLLT3, R3HDM2, MRPL40, TGIF2LX, SOX15, HEXIM2, PFDN5, RFC1,
RITA1, PRDM15, BTBD3, ZNF546, FUBP1, RMI2, APOBEC3H, MLLT1, H2BC13, ZBTB7B, SWSAP1, THYN1, CENPT, ZNF594, BAG6, MKX, ORC6, RPS27L, ATG14, RNF25, DMP1, MAPK4, BCL9L, HDAC9, PDLIM2,
ZPBP2, CRAMP1, EPM2AIP1, GINS1, POLD1, PNRC2, PSMD13, CCDC106, ZNF737, ZNF780A, ZNF614, KRT2, MBD1, FABP7, CBX3, EFNB1, TAF1A, RPA1, CIDEA, ZNF85, ZNF264, PKIB, GCNA, SMOX, POLI,
PRNP, HOPX, ERGIC2, H2AJ, SULT2B1, HNRNPCL2, TMEM190, NFXL1, ZNF846, STAT3, TMA16, ZNF75D, LYZL4, USP31, DIP2C, CEP68, ACOX1, L3MBTL3, TBX2, ERBB4, NVL, LARP7, CSNK1G2, DHX36, HMG20A,
RBL1, DDX27, RPL7, AIF1, S100A13, PBXIP1, DPH1, RPL4, MAGEA11, TACO1, ZNF511, UBE2W, PIK3R5, CAMK2N2, NIPBL, ZNF208, IRAK3, KDM8, HNRNPK, UBE2N, TAF10, MTCH2, NCAPG2, KRT6A, PPIL4,
NCOA4, CRACR2A, CDAN1, CDK5R1, ETV7, MCM3, NAP1L5, DDX3X, PPP1R13L, MEIS3, SNAPC2, ELOA2, ZNF174, CHAF1B, TERF2IP, ZNF552, HCK, IFI35, ZNF675, APLP2, ZNF565, EBF1, GNL2, EIF6, CCNT1,
ZNF469, TRERF1, ADRB3, PNRC1, CPEB1, NPM2, BAG1, MEF2A, EVX1, TSR2, C1QBP, DND1, SMURF1, SNAPC3, ETV1, GPS1, ROCK2, RIDA, ETV3, ACAD11, ALKBH6, PALM, MEF2D, GADD45B, MAGEA1,
PHF12, DDX52, ISL2, SIRT7, PAXIP1, TADA3, PTPN6, ZNF205, ZNF574, ALAD, BASP1, KRT76, ZFP2, TMCO2, ZNF486, SATB1, DNPH1, CENPBD1P, TMEM38B, PIAS3, DYRK4, DUSP9, ATAD2B, TOP1, BIRC7,
TLK2, PSMB2, VPS4A, PSMA5, MGMT, ZSCAN25, TCF15, FAM9C, RBBP5, POT1, HTT, ZNF490, DEAF1, FOS, NFS1, MAGEE1, PALLD, STAMBP, SIN3B, OVCA2, FAM107A, RAD54L2, MC4R, DBP, TAF15,
ZSCAN29, COMMD6, BRSK2, ARHGAP35, LOXL2, PRDM10, HDAC10, IKBKE, ECT2, GCFC2, SMARCA5, TMPO, ZNF575, PSMD3, BRIP1, LDHAL6B, MAEL, PRR13, IL33, CMTR1, ZNF195, PTPA, ZNF33A, CYLC1, PSMD8,
ZBTB4, CREBL2, TPPP, DLX1, NT5C, DAZAP2, SUPT6H, GTF2E2, DUSP3, IMP3, ZNF695, RRN3, SYNCRIP, TGFB1, RPS24, IGFBP3, SDAD1, CELF5, JAK2, PIAS2, LGALS12, HEXIM1, TUBB3, PFKP, STK38,
SYNPO2L, PPL, DTHD1, TESK2, MAML3, MAF, POU4F2, PHTF2, ZNF138, ZIC1, WEE1, RAVER1, CRISP1, H3-4, DACH2, PROP1, DYNLT4, NXN, RNF130, PARN, CRIPTO, CHCHD1, NLRP1, KPNA1, HOXA10,
WDTC1, EEF1B2, WWTR1, DAZ3, RLF, TCF23, IRAK1BP1, PPM1E, PRKX, DNASE1L3, EBF3, TEN1, PPP1R10, INO80, DUX3, PRDX1, H2AC14, DR1, CDX1, CIPC, PTK6, SSX3, SAXO6, MACROD2, RPL22,
ZNF787, SRPK2, RFC4, HDAC8, SOX8, DPH3, BOK, USP17L7, ZNF674, PAPOLA, SPIN2B, ITGAM, CDCA8, PSMD9, NEIL2, DPY30, KRT73, TSSK4, FGF12, ZBTB9, TEKT4, CILK1, RSPH4A, SACS, TRIM47,
HR, POU5F1, SMG7, DGKQ, TH, GTF2IRD2B, CHD1L, PAX8, ZDHHC7, PMAIP1, MXD4, S100A4, LYRM4, MAML2, ZNF333, TSPYL5, BARD1, TCF19, CEP20, ZBTB7A, PPARG, ZNF479, ZNF610, BMS1, ZNF672,
NUGGC, HNF1A, ZNF117, IKZF5, ADRB1, PRRX1, TP53INP1, LBX1, GSC2, TBL1X, LSG1, RMDN3, BLMH, SETX, DYNLT3, FANCA, SPAG8, CRYBA1, PACRG, ZNF418, RRAGC, FNDC8, PNISR, ZNF557, INO80B,
HHEX, MUS81, ATOSB, CCNJL, NLRP12, BRD1, RNF2, REST, REXO2, DDX11, CTNNBIP1, DNTTIP1, E2F3, ZNF32, SNRPD1, BRD3, VCP, NAP1L4, ZNF213, LSM10, NCOR1, DCPS, DUX4L4, MTMR2, USP17L20,
NDUFAF3, STARD9, RBFOX1, NHERF1, DTX3L, STIP1, SPMAP2, EEF1A1, EED, ZNF615, ID1, PLAG1, ZNF564, PIP4K2A, LARP6, ZNF644, NF2, SMAD7, PAX5, BTBD10, ZNF358, ZNF311, MLXIP, RPL13A, NKX3-1,
NICN1, FUNDC2, CCNF, CRADD, WWC1, DDIAS, NFKB1, KDM7A, MAX, ZNF423, EPB41, MBNL3, FOXN1, TAL1, LHX2, H1-0, RAN, PUS3, BARHL1, NTHL1, EXOSC1, CDKN2AIP, WTAP, POLR1F, AKAP3,
NFE2, MSI1, NEDD9, TEKT2, ELOA3DP, MAPK14, ZNF648, FOXN3, NOTO, ZNF285, RPL37A, CDKN2B, NSMCE2, CBX8, KDM1B, ZNF214, VRK2, ZNF669, PYCARD, POLDIP2, PFDN4, SCAND1, IMPDH1, U2SURP, SYF2,
UBN1, CSRNP1, RNF169, CNOT12, CITED2, CSTF1, HIF1A, ERF, NIPSNAP3A, ETF1, H2AC7, ZNF169, ARRB2, HMGN5, PTPN14, SAFB, ZNF791, STH, LSM1, TRO, ZNF75A, CTSL, ZNF573, ZNF223, SAP30BP,
CHMP4B, POLR2I, DCAF6, ZFAND2A, YBX1, ZNF621, CLASRP, CCNH, EIF2B5, EOMES, MEX3C, PSMA2, RPS6KA5, CLK1, CDC27, EQTN, ZNF793, NOVA2, VCX3B, ZNF883, ATXN1L, ZNF571, LMO1, ZPR1, PDGFC,
RWDD3, PURB, TBX18, PPARA, KRT7, NUFIP1, TSC22D4, BARX1, ZNF507, MPO, VAX1, SYNPO2, DDB1, SYNE2, PDHA2, TRH, MT2A, DYNLL1, RBPJ, RNF6, BSX, PHACTR1, SPIN1, PIDD1, ZNF426,
HOXB5, CIMAP3, ING4, ATP5PO, FOXD4L6, DAPK3, RAD51D, ZNF567, SKIC8, TEKT3, ZNF234, PSME3, ALPK3, ZBTB5, CRIPAK, MT1X, ZNF813, RBPJL, TCEAL2, MMP2, RCOR3, SOX1, NSG1, SYNE1, TFDP2,
RGS14, MTUS2, FOXI3, HDAC6, MESP1, LRRFIP1, CDC45, RPL10L, DDX4, ZBTB49, SSBP3, ZNF235, PSMB11, SKI, PPM1H, LHPP, HMGB1, RGS9, JMJD6, SIX6, GCC2, KLHL7, DDX54, DEPDC1, FGF2,
MAPKAPK2, ZNF404, NOP14, TP53, VGLL3, CELF2, HES3, TCF21, TOR1AIP2, NCAPD2, SP6, NMD3, DIP2B, CRBN, ZSCAN20, PKIG, TSPYL2, CEP290, HOMER2, ZMYM3, PCNP, MCM6, RANBP9, NRIP2, MDM2,
LHX9, NR1I3, IPO13, FOXE1, TCEANC2, GTF3A, BCL2, CCND2, SNTG1, ZSCAN5A, SIX2, PDS5B, AMIGO2, UBE2T, LPXN, CD2BP2, TRIM11, HNRNPLL, C2CD2, MAT2B, ZNF835, SMARCE1, GRHL1, ACIN1, ATP2B1,
RNF8, SPATA31H1, FOXN4, NEUROD1, SSU72, LGALS3, TFPI2, DDX23, POU6F1, STK26, FHL3, ELF3, ZNF367, ZHX3, TDRD9, KIF2C, RBMY1A1, PROX1, NCOA6, TRIM7, NFU1, PRPF18, NUBP2, NEUROD6, HLF,
NR0B2, FRA10AC1, GPER1, TLE2, CASP9, PDCD2, EIF4ENIF1, MYCBP2, DPPA2, ZNF488, SAMHD1, CAMTA2, PASD1, EIF3E, ZNF136, SND1, RGS4, TPR, TCF3, USP2, USP28, PTTG1, MXI1, PTGES3, NAF1,
ANKRD7, NAMPT, DDX59, POLR1E, LONP2, ZNF83, CHCHD3, CDC25C, SPRTN, IRX3, H2BC3, BANF2, TXNDC9, TNPO1, PPT1, MED30, CAMK2A, ZMYM6, CCNE1, MDFI, ZNF366, MYCT1, CBL, GSN, PRMT2,
ACBD5, CHD3, GTPBP4, SORBS2, MAML1, CCDC89, ZNF236, SETD1A, OGFOD1, RIPPLY1, SOX6, SIRT2, SNX20, ETV5, TXNIP, RSBN1, GEN1, NFE2L2, ITPKC, SLC25A4, STC1, ZNF716, CINP, IQSEC2, TIMP3,
NFIX, ZBTB32, TMEM89, ZCCHC17, DESI1, FBXO8, RASSF2, ZNF37A, GZMB, TTF1, MEIOB, TRIP12, FOXC1, CCDC110, SMARCD2, ZNF79, INSM1, ZBED4, STN1, PNKD, RRP9, USB1, TFEB, CENPF, GPRC5B,
HDX, AIMP2, ZNF211, FHL5, ZBTB44, ABT1, ZNF510, ZBTB21, PSMB6, MLX, HIKESHI, TCEAL8, ZNF425, NACC1, NUDT16, NKX2-6, RAD17, LIG4, TRNP1, CAD, ARMC3, RBL2, ETV2, CRY2, ZNF512,
FOXD2, CDK2, PON2, BCOR, NKX6-2, KNSTRN, PRRX2, PKN2, RRP8, LDHA, PPP5C, MCIDAS, EHD2, NREP, MAF1, UPRT, VGLL1, BCAS3, SEPTIN7, DGKZ, AREG, GOT1, EHD4, ALKBH4, NIF3L1,
ANP32A, NR5A1, ZNF667, USP44, ERCC2, ZNF700, EHD3, NAIP, ARID1A, TCF4, ATXN3, HIPK4, SOX13, KIF23, ZNF383, TRAK2, CDK7, FOSL1, KATNAL2, H2AX, CDC34, MCL1, EID2B, ANP32E, LIMD1,
MEIS1, WAC, CARM1, TARDBP, OTUD7B, LHX5, PRM2, PPP1R8, EHMT1, MCAM, SHMT1, SNAI2, THAP1, TLE4, RANBP10, SMAD4, PDCD5, PDXK, PQBP1, ZNF680, NR4A2, HSPA8, NUDT5, HOXA9, MTF2,
NEUROD4, ZNF785, BEX4, AIFM1, ZNF90, FAM209A, TRAF6, NFATC3, ZNF875, FST, GEMIN5, TKFC, FOXG1, MEX3D, SMARCAL1, ATAD1, SKIC3, PTTG2, FRG2, ZNF334, ZNF202, EIF5, ANKRD33, PRAC2, AKNA,
DBF4B, SOX30, GGH, RSF1, SVIL

Link: http://amigo.geneontology.org/amigo/term/GO:0005634
